Organism: Homo sapiens
Source: ChEA3, Enrichr query co-occurrence library
Content: the 300 genes that most often appear with the factor in gene lists submitted for enrichment analysis

Co-occurring genes (299):
BHLHE40, NCOA3, HOOK2, PXDN, GDF15, PKN1, CCND1, CSTB, ITM2C, DLEC1, AURKB, MRPS12, CDKN1A, JUNB, DNPEP, CEBPB, NR1D1, HOOK1, JUND, DDR2, EGR1, ID3, TINAGL1, DDIT4, LRIG1,
FASN, CKB, JUN, APOE, FOS, HSPB1, PRNP, CTDSP2, SOX4, ID1, ANXA2, MYC, CEBPA, LGALS3, LMNA, GATD3, FSCN1, DUSP6, MLF2, PRKCSH, ID2, LGALS1, H2AX, ABCB1, NAPSA,
MRPL41, TRAF3, DDOST, DHRS3, CELSR1, HMGA1, CD9, CTSD, CHEK2, HSPA8, HMOX1, PTP4A3, POLR1G, FN1, COL1A1, HHAT, FKBP4, MRPS7, AHNAK, S100A6, PTPRF, CDC20, TPM1, CEBPD, LCN2,
GRN, RARA, SDC4, CXXC1, ZFP36L1, PLEC, ACTB, GC, ALDOA, MT2A, GSN, JUP, SOAT2, FANCA, GPC1, IFITM3, TGFBI, KRT18, SERPINH1, GAPDH, SREBF1, RXRA, DHCR24, SSBP4, GADD45B,
IER3, TUBB6, ATF3, COL18A1, XBP1P1, VIM, SOCS2, PHLDA3, GADD45G, TSPAN4, S100A9, KRT8, IGFBP4, MRTFA, BCL3, STMN1, CLU, S100A4, PKM, FADS1, SDF2L1, LY6E, NR4A1, TNFRSF12A, DDR1,
TNFAIP2, PDPK1, TUBB2A, KLF4, LSR, MFGE8, GPX1, SDC1, FOSL2, CRIP2, SLC2A1, SQSTM1, PLPPR3, MARCKSL1, SLC7A5, FLNB, POLR1B, CHCHD10, ACTN1, RRM2, NIBAN2, GPX4, EPRS1, CXXC5, TOP2A,
PFN1, CST3, STARD10, EPHX1, RHOC, FABP5P1, CA2, MKNK2, C3, FTH1, PLK1, ATP5F1D, BASP1, PLXNB2, EFHD2, TCF7L1, PIM3, PDLIM1, E2F2, RARG, CD74, THBS1, SPINT2, NOTCH1, NR2F2,
C1D, SMIM29, SERPINB8, BIRC5, MMP14, ENO1, NFIL3, SOCS3, UBE2C, CXCL10, RHOB, ISYNA1, PHGDH, LDHA, APP, MGLL, IER2, IGFBP3, TIMP2, CAPG, SGK1, ZFP36L2, SMAD3, GADD45A, CORO1A,
PCDHB16, LGALS3BP, ITGB5, CCDC85B, AGRN, HOOK3, NR5A1, NHERF1, REXO2, SCARB1, PGF, MYH9, CD14, MYBL2, LDLR, TAGLN2, LPL, BSG, NFKBIA, PPDPF, S100A10, PPARG, MCM7, SPARC, CD44,
PPP1R14B, GNB2, CCNB2, PFKL, PYGL, TFRC, TRIB3, MAZ, EEF2, NFKB2, SLC16A3, LGMN, ZFP36, NFIC, ACTG1, NR2F1, TUBA1C, VEGFA, TRIM28, SCAND1, CNRIP1, METRN, TUBB4B, MCM5, CYBA,
TRAF4, TXNIP, TSKU, CITED2, PSMA7, S100A11, DUSP12, CCN2, EGR2, TSPO, BTG2, CTSB, CCNA2, DNAJB1, ANXA1, MDK, GNAS, CCND2, SLC25A10, IGFBP2, GIPC1, CTSH, SERPINE1, CTSS, AKT1,
BOK, RNASEH1P1, EIF4EBP1, BCAR1, ESRRA, TUBA4A, FZR1, MBD3, SRMS, AXL, TLE5, CCNB1, HSP90AB1, FHL2, ADGRG1, GNPDA1, TST, SLC29A1, NCOR2, SIRPA, GAS6, CDK1, LASP1, CSRP1

Transcription factor: NR2F6 (nuclear receptor subfamily 2 group F member 6)
